AHCYL1 (Homo sapiens): relations recorded in MSigDB transcription factor motif sets

AHCYL1 has its expression controlled by ESRRA; HNF1A; HNF4A; LEF1; PAX8; PITX2; RREB1; SREBF1; TCF3.